# Hyperpotassemia

Organism: Homo sapiens
Source: Enrichr library PheWeb 2019
Set type: genes mapped to variants associated with a trait
Resource: http://pheweb.sph.umich.edu/

Genes (15):
NAALADL2, GIT1, RSRC1, SDK2, GPR108, PCDH17, CREB3L2, WRN, C3, COL22A1, ALCAM, PSD3, SMARCA2, MTCL1, POU3F2
